Disease: retinitis pigmentosa 46
Species: Rattus norvegicus
Database: Alliance of Genome Resources disease annotations
Description: A retinitis pigmentosa that has material basis in mutation in the IDH3B gene on chromosome 20p13.
Identifier: DOID:0110409
Synonyms: autosomal recessive retinitis pigmentosa, IDH3B-related; IDH3B-RELATED CONDITION; IDH3B-RELATED DISORDERS; RP46
Parent terms: is a retinitis pigmentosa
Evidence codes: IEA electronic annotation

Associated genes (1):
- Idh3b (isocitrate dehydrogenase (NAD(+)) 3 non-catalytic subunit beta): implicated via orthology, IEA based on IDH3B (Hsa)
